Organism: Homo sapiens
Source: Enrichr library Rummagene signatures
Set type: gene sets mined from supplementary tables of open-access papers
Resource: https://rummagene.com/

Labelled up (20):
- ATM (ATM serine/threonine kinase)
- ATR (ATR checkpoint kinase)
- CAMK2A (calcium/calmodulin dependent protein kinase II alpha)
- CDK1 (cyclin dependent kinase 1)
- CILK1 (ciliogenesis associated kinase 1)
- CLK1 (CDC like kinase 1)
- HIPK2 (homeodomain interacting protein kinase 2)
- MAP2K6 (mitogen-activated protein kinase kinase 6)
- MAPK3 (mitogen-activated protein kinase 3)
- NEK2 (NIMA related kinase 2)
- PAK2 (p21 (RAC1) activated kinase 2)
- PKD1 (polycystin 1, transient receptor potential channel interacting)
- PRKAA1 (protein kinase AMP-activated catalytic subunit alpha 1)
- PRKAA2 (protein kinase AMP-activated catalytic subunit alpha 2)
- PRKCA (protein kinase C alpha)
- PRKCB (protein kinase C beta)
- PRKCG (protein kinase C gamma)
- PRKDC (protein kinase, DNA-activated, catalytic subunit)
- RPS6KA1 (ribosomal protein S6 kinase A1)
- TTK (TTK protein kinase)

Gene list: PMC10081281-media-3.xlsx-E198K Up-Id
Study: PMC10081281
